19798054-ST
Homo sapiens, Harmonizome dataset GeneSigDB Published Gene Signatures

Study: PMID:19798054
Link: http://genesigdb.org/genesigdb/signaturedetail.jsp?signatureId=19798054-ST
Set type: PubMedID
Association: gene-PubMedID associations by PubMedID of publication reporting gene signature
Measurement: association by data aggregation

Genes (244):
ADIRF, ADRB1, ALOX5, ANLN, APOD, ARF6, ASPM, ASS1, AURKA, AURKB, B3GALNT1, BAMBI, BICD2, BIRC5, BUB3, C11orf96, C9orf152, CA2, CALML5, CBX5, CCDC83, CCL2, CCNA2, CCNB1, CCNB2,
CCND1, CDC20, CDC42EP5, CDC6, CDC7, CDCA5, CDH26, CDK1, CDKN3, CENPA, CENPF, CENPK, CENPN, CENPQ, CENPU, CENPW, CEP55, CHEK1, CIP2A, CKS1B, CLIC3, CXCL2, CXCL8, CYB5A, DBF4,
DDIAS, DEPDC1, DEPDC1B, DKK1, DLGAP5, DLX1, DNAJC9, DOCK4, DOK7, DUSP1, E2F7, EFHD1, EGR3, ELAPOR1, ELOVL6, ELOVL7, ERRFI1, FANCD2, FANCI, FAR1, FBL, FBN1, FBXO5, FGF13, FHL1,
FOLR1, FREM2, FXYD3, GAS2L3, GEM, GEN1, GFPT2, GLDN, GLRA3, GPSM2, GRB14, GULP1, HAUS1, HELLS, HJURP, HMGB1, HMGB2, HMMR, HNMT, ID2, ID4, IGFBP3, IGFBP5, IGSF1, INHBA,
KDM2A, KIF11, KIF14, KIF15, KIF18A, KIF20A, KIF22, KIF23, KIF2C, KNL1, KRT8, KRT81, KRT86, LMNB1, LRR1, LYN, MAD2L1, MALL, MBNL2, MCM10, MCM5, MCM7, ME1, MIS18A, MKI67,
MSI2, MSMB, MT1F, MT1H, MT1X, MT2A, MYBL1, N4BP2, NCAPG, NEK2, NET1, NHP2, NUF2, NUP50, NUSAP1, OGFR, OIP5, OPN3, ORC3, OTUD1, PAM, PAPSS2, PBK, PBX1, PDK4,
PDZK1, PERP, PHLDA1, PLAAT3, PLAAT4, PLEKHF2, PLK4, POLE2, PRC1, PREX1, PRIM1, PSMB10, PSRC1, PTBP2, PTTG1, RACGAP1, RAD51AP1, RFC3, RFC5, RGCC, RGS10, RHPN2, RIN2, RIT1, RMI2,
RNASEH2A, RNF213, RNU7-1, RPL22, RPS16, RUBCNL, RUMY3, S100A7, S1PR3, SACK1D, SARS1, SCD, SEL1L3, SGK1, SGO2, SKA3, SLC16A4, SLC1A1, SLC31A2, SLC35E1, SMC2, SMC4, SMIM14, SMPDL3A, SNRPD3,
SORD, SPDEF, SPRR3, SQSTM1, ST3GAL5, ST6GALNAC2, STIL, STMN3, STX12, SVIL, SYDE2, SYNPO2, TAGLN, TFAP2C, TGFA, THBD, TMEM64, TMEM97, TMPO, TMTC2, TOP2A, TPX2, TRIP13, TTK, TUBB2A,
TUFT1, TYMS, TYRP1, UBE2C, UBE2T, UGDH, UGT1A1, UHRF1, USP1, VAV3, VRK1, WARS1, WDHD1, ZFP36L2, ZNF117, ZNF267, ZNF367, ZNF616, ZWILCH
